Organism: Homo sapiens
Source: miEAA, GO Annotations indirect mature

microRNAs (50):
- hsa-miR-96-3p
- hsa-miR-7978
- hsa-miR-4685-3p
- hsa-miR-452-3p
- hsa-miR-33a-3p
- hsa-miR-6720-5p
- hsa-miR-4307
- hsa-miR-371b-3p
- hsa-miR-371b-5p
- hsa-miR-5100
- hsa-miR-6516-3p
- hsa-miR-362-3p
- hsa-miR-4287
- hsa-miR-652-5p
- hsa-miR-3622a-3p
- hsa-miR-1228-3p
- hsa-miR-6512-3p
- hsa-miR-5189-3p
- hsa-miR-2681-3p
- hsa-miR-670-3p
- hsa-miR-4290
- hsa-miR-4719
- hsa-miR-136-3p
- hsa-miR-616-5p
- hsa-miR-6890-3p
- hsa-miR-1288-5p
- hsa-miR-4330
- hsa-miR-4774-5p
- hsa-miR-4490
- hsa-miR-6865-3p
- hsa-miR-3622b-3p
- hsa-miR-1909-5p
- hsa-miR-505-3p
- hsa-miR-373-5p
- hsa-miR-5088-3p
- hsa-miR-4698
- hsa-miR-766-3p
- hsa-miR-548q
- hsa-miR-329-3p
- hsa-miR-526b-5p
- hsa-miR-4299
- hsa-miR-3646
- hsa-miR-3667-3p
- hsa-miR-3662
- hsa-miR-323b-3p
- hsa-miR-181a-5p
- hsa-miR-8485
- hsa-miR-4456
- hsa-miR-6849-3p
- hsa-miR-615-3p

microRNA set: NAD-cap decapping (GO:0110155)
